# protein C inhibitor-coagulation factor XI complex

Organism: Mus musculus
Source: Gene Ontology annotations
Aspect: cellular component
Evidence codes: IEA electronic annotation; ISO sequence orthology; ISS sequence or structural similarity

A heterodimeric protein complex that contains protein C inhibitor (SERPINA5) and coagulation factor XI (F11); formation of the complex inhibits the serine protease activity of coagulation factor XI.

Genes annotated directly (1):
- Serpina5 (serine (or cysteine) peptidase inhibitor, clade A, member 5): part of, ISS; IEA; ISO

Identifier: GO:0097183
Synonyms: PCI-coagulation factor XI complex; plasma serine protease inhibitor-coagulation factor XI complex; protein C inhibitor-F11 complex; serpin A5-coagulation factor XI complex; SERPINA5-coagulation factor XI complex
Parent terms: is a serine protease inhibitor complex
